# synaptic vesicle endocytosis

Organism: Homo sapiens
Source: SynGO

Annotated genes (30):
- AMPH (amphiphysin): PMID 11879655 (intacttissue, cultneuron, em, optical, knockout); PMID 11879655 (intacttissue, cultneuron, confocal, optical, knockout)
- AP1G1 (adaptor related protein complex 1 subunit gamma 1): PMID 27534442 (cultneuron, optical, rnai)
- AP2B1 (adaptor related protein complex 2 subunit beta 1): PMID 11102472 (intacttissue, em, overexpression)
- AP2M1 (adaptor related protein complex 2 subunit mu 1): PMID 19321783 (cultneuron, optical, rnai); PMID 11102472 (intacttissue, em, overexpression)
- AP2S1 (adaptor related protein complex 2 subunit sigma 1): PMID 11102472 (intacttissue, em, overexpression)
- ARF6 (ARF GTPase 6): PMID 26731518 (cultneuron, em, rnai)
- BIN1 (bridging integrator 1): PMID 9348539 (nonneuron, wffluo, ip, y2h, overexpression, antibody); PMID 11879655 (intacttissue, cultneuron, em, optical, knockout); PMID 11879655 (intacttissue, cultneuron, confocal, optical, knockout)
- BTBD8 (BTB domain containing 8): PMID 29262337 (cultneuron, em, patchclamp, optical, rnai)
- CANX (calnexin): PMID 21747946 (intacttissue, nonneuron, em, knockout)
- CLTC (clathrin heavy chain): PMID 16982422 (cultneuron, optical, rnai)
- CTBP1 (C-terminal binding protein 1): PMID 32075774 (cultneuron, wffluo, knockout)
- DIAPH1 (diaphanous related formin 1): PMID 28231467 (cultneuron, optical, rnai)
- DNM1 (dynamin 1): PMID 17463283 (cultneuron, em, optical, knockout); PMID 21689597 (cultneuron, optical, knockout)
- DNM1L (dynamin 1L): PMID 23792689 (cultneuron, em, optical, rnai)
- DNM2 (dynamin 2): PMID 21689597 (cultneuron, optical, knockout)
- DNM3 (dynamin 3): PMID 21689597 (cultneuron, optical, knockout)
- EHD1 (EH domain containing 1): PMID 21957258 (intacttissue, em, antagonist)
- EPN1 (epsin 1): PMID 18430801 (intacttissue, em, antagonist)
- EPS15L1;EPS15: PMID 17620409 (intacttissue, optical, knockout)
- ITSN1 (intersectin 1): PMID 18676989 (cultneuron, optical, knockout)
- PACSIN1 (protein kinase C and casein kinase substrate in neurons 1): PMID 21926968 (intacttissue, cultneuron, em, generic, optical, knockout)
- PICALM (phosphatidylinositol binding clathrin assembly protein): PMID 21808019 (cultneuron, optical, rnai)
- RAB27B (RAB27B, member RAS oncogene family): PMID 20926670 (cultneuron, optical, overexpression)
- RAB5A (RAB5A, member RAS oncogene family): PMID 20956291 (cultneuron, confocal, overexpression)
- SCRIB (scribble planar cell polarity protein): PMID 19458197 (cultneuron, confocal, rnai)
- SH3GL2 (SH3 domain containing GRB2 like 2, endophilin A1): PMID 22099461 (cultneuron, em, optical, knockout, overexpression)
- SNAP91 (synaptosome associated protein 91): PMID 21808019 (cultneuron, optical, rnai)
- SNCA (synuclein alpha): PMID 25009269 (cultneuron, em, wffluo, knockout, overexpression)
- SNCB (synuclein beta): PMID 25009269 (cultneuron, em, wffluo, knockout, overexpression)
- STON2 (stonin 2): PMID 22727701 (cultneuron, optical, rnai)

GO term: GO:0048488
